# SMCHD1 (structural maintenance of chromosomes flexible hinge domain containing 1)

Organism: Homo sapiens
Source: GTRD 20.06
Method: at least one ChIP-seq meta-cluster of the factor in the promoter, -1000 to +100 bp from the transcription start site

Bound genes (87):
- METTL15 (methyltransferase 15, mitochondrial 12S rRNA N4-cytidine)
- AC108462.1
- TRAV5 (T cell receptor alpha variable 5)
- SPOCK1 (SPARC (osteonectin), cwcv and kazal like domains proteoglycan 1)
- RPL7AP39 (ribosomal protein L7a pseudogene 39)
- INTS2 (integrator complex subunit 2)
- ALG10B (ALG10 alpha-1,2-glucosyltransferase B)
- AC007405.3
- GAS1RR (GAS1 adjacent regulatory RNA)
- MIR5002 (microRNA 5002)
- LOC105370061 (uncharacterized LOC105370061)
- XKR4-AS1 (XKR4 antisense RNA 1)
- ENSG00000244479
- LERFS (lncRNA negative regulator of fibroblast-like synoviocyte migration, SYNCRIP interacting)
- RNA5SP60 (RNA, 5S ribosomal pseudogene 60)
- MT-CYB (mitochondrially encoded cytochrome b)
- RPS23P5 (ribosomal protein S23 pseudogene 5)
- ENSG00000267760
- ROCK1P1 (Rho associated coiled-coil containing protein kinase 1 pseudogene 1)
- ENSG00000260057
- PMS2CL (PMS2 C-terminal like (pseudogene))
- TRGV5P (T cell receptor gamma variable 5P (pseudogene))
- ENSG00000260338
- ENSG00000282501
- ASTN1 (astrotactin 1)
- RPL7L1 (ribosomal protein L7 like 1)
- USH2A (usherin)
- AC090572.3
- TRAV10 (T cell receptor alpha variable 10)
- SLCO3A1 (solute carrier organic anion transporter family member 3A1)
- ENSG00000250519
- WASHC2FP (WASHC2F, pseudogene)
- MT-ND6 (mitochondrially encoded NADH dehydrogenase 6)
- BLOC1S1 (biogenesis of lysosomal organelles complex 1 subunit 1)
- ENSG00000230515
- ENSG00000258311
- RABGGTB (Rab geranylgeranyltransferase subunit beta)
- LINC02684 (long independently transcribed non-coding RNA 2684)
- ZNF572 (zinc finger protein 572)
- RNA5S17 (RNA, 5S ribosomal 17)
- AUNIP (aurora kinase A and ninein interacting protein)
- POTEH (POTE ankyrin domain family member H)
- RNU6-1 (RNA, U6 small nuclear 1)
- ENSG00000223982
- GLCCI1 (glucocorticoid induced 1)
- MT-RNR1 (mitochondrially encoded 12S RNA)
- ENSG00000250666
- LRIF1 (ligand dependent nuclear receptor interacting factor 1)
- ENSG00000224104
- TSR3 (TSR3 ribosome maturation factor)
- NEURL2 (neuralized E3 ubiquitin protein ligase 2)
- LOC101927822 (uncharacterized LOC101927822)
- SSBP3P5 (SSBP3 pseudogene 5)
- TMEM68 (transmembrane protein 68)
- ALG1 (ALG1 chitobiosyldiphosphodolichol beta-mannosyltransferase)
- SLC14A2 (solute carrier family 14 member 2)
- ENSG00000233974
- UQCRBP2 (ubiquinol-cytochrome c reductase binding protein pseudogene 2)
- CNTN3 (contactin 3)
- PCP4 (Purkinje cell protein 4)
- BNIP3P8 (BCL2 interacting protein 3 pseudogene 8)
- CEP170 (centrosomal protein 170)
- MT-TE (mitochondrially encoded tRNA glutamic acid)
- USP17L18 (ubiquitin specific peptidase 17 like family member 18)
- CTSA (cathepsin A)
- MT-TF (mitochondrially encoded tRNA phenylalanine)
- LOC100422528 (pleckstrin homology domain containing B2 pseudogene)
- RN7SKP26 (RN7SK pseudogene 26)
- WASH3P (WASP family homolog 3, pseudogene)
- ENSG00000282995
- NBPF1 (NBPF member 1)
- LINC02372 (long independently transcribed non-coding RNA 2372)
- WASHC2C (WASH complex subunit 2C)
- ENSG00000236318
- TRAV13-1 (T cell receptor alpha variable 13-1)
- ITGA7 (integrin subunit alpha 7)
- LAMP1 (lysosome associated membrane protein 1)
- CXCL12 (C-X-C motif chemokine ligand 12)
- AC007620.2
- AC023310.4
- ZNF521 (zinc finger protein 521)
- MT-TT (mitochondrially encoded tRNA threonine)
- HTR1A (5-hydroxytryptamine receptor 1A)
- MTCO3P12 (MT-CO3 pseudogene 12)
- MT-TP (mitochondrially encoded tRNA proline)
- NAGPA (N-acetylglucosamine-1-phosphodiester alpha-N-acetylglucosaminidase)
- GNPTG (N-acetylglucosamine-1-phosphate transferase subunit gamma)
